Organism: Homo sapiens
Source: Gene Ontology annotations
Aspect: biological process
Evidence codes: IBA biological aspect of ancestor; IDA direct assay; IEA electronic annotation; IMP mutant phenotype

Genes annotated directly (25):
- CCSAP (centriole, cilia and spindle associated protein): involved in, IMP PMID:26562023; IBA
- CEP97 (centrosomal protein 97): involved in, IMP PMID:17719545
- CHMP1A (charged multivesicular body protein 1A): involved in, IMP PMID:20616062; IEA
- CHMP1B (charged multivesicular body protein 1B): involved in, IMP PMID:20616062; IEA
- CHMP2A (charged multivesicular body protein 2A): involved in, IMP PMID:20616062; IEA
- CHMP2B (charged multivesicular body protein 2B): involved in, IMP PMID:20616062; IEA
- CHMP3 (charged multivesicular body protein 3): involved in, IMP PMID:20616062
- CHMP4A (charged multivesicular body protein 4A): involved in, IMP PMID:20616062; IEA
- CHMP4B (charged multivesicular body protein 4B): involved in, IMP PMID:20616062; IEA
- CHMP4BP1 (charged multivesicular body protein 4B pseudogene 1): involved in, IEA
- CHMP4C (charged multivesicular body protein 4C): involved in, IMP PMID:20616062; IEA
- CHMP5 (charged multivesicular body protein 5): involved in, IMP PMID:20616062; IEA
- CHMP6 (charged multivesicular body protein 6): involved in, IMP PMID:20616062; IEA
- CHMP7 (charged multivesicular body protein 7): involved in, IMP PMID:20616062; IEA
- DRG1 (developmentally regulated GTP binding protein 1): involved in, IMP PMID:28855639
- EML3 (EMAP like 3): involved in, IMP PMID:30723163
- HNRNPU (heterogeneous nuclear ribonucleoprotein U): involved in, IMP PMID:21242313
- HSPA1A (heat shock protein family A (Hsp70) member 1A): involved in, IMP PMID:27137183; IEA
- HSPA1B (heat shock protein family A (Hsp70) member 1B): involved in, IMP PMID:27137183; IEA
- NAT9 (N-acetyltransferase 9): involved in, IBA
- PLK1 (polo like kinase 1): involved in, IDA PMID:22621898
- RCC1 (regulator of chromosome condensation 1): involved in, IBA
- RIPOR2 (RHO family interacting cell polarization regulator 2): involved in, IMP PMID:27556504
- TPR (translocated promoter region, nuclear basket protein): involved in, IMP PMID:19273613; IBA
- VPS4B (vacuolar protein sorting 4 homolog B): involved in, IMP PMID:20616062

Shown not to apply (2):
- CHMP3 : involved in, IMP PMID:20616062
- PDCD6IP (programmed cell death 6 interacting protein): involved in, IMP PMID:20616062

Complexes and other annotated entities (1):
- ESCRT-III complex: involved in, IMP PMID:20616062

GO term: regulation of mitotic spindle assembly
Any process that modulates the frequency, rate or extent of mitotic spindle assembly.
Identifier: GO:1901673
Synonyms: regulation of spindle assembly involved in mitosis
Parent terms: is a regulation of mitotic spindle organization; is a regulation of spindle assembly
Regulates: regulates mitotic spindle assembly
